Set: il13ra2
Organism: Homo sapiens
Source: Harmonizome dataset GeneRIF Biological Term Annotations
Set type: biological term
Association: gene-biological term associations from literature-supported statements describing functions of genes
Measurement: association by literature curation
interleukin 13 receptor, alpha 2. The protein encoded by this gene is closely related to Il13RA1, a subuint of the interleukin 13 receptor complex. This protein binds IL13 with high affinity, but lacks cytoplasmic domain, and does not appear to function as a signal mediator. It is reported to play a role in the internalization of IL13. [provided by RefSeq, Jul 2008] (NCBI Entrez Gene Database, 3598)

Genes (3):
IL13RA2, JUN, NFATC2
